Organism: Pseudomonas aeruginosa PAO1
Source: Gene Ontology annotations
Aspect: biological process
Evidence codes: IBA biological aspect of ancestor; IEA electronic annotation; IMP mutant phenotype

Genes annotated directly (3):
- cyaA (adenylate cyclase): involved in, IMP PMID:12586068; IEA
- cyaB (protein CyaB): involved in, IMP PMID:12586068; IBA
- PA1211 (hypothetical protein): involved in, IBA

GO term: cAMP biosynthetic process
The chemical reactions and pathways resulting in the formation of the nucleotide cAMP (cyclic AMP, adenosine 3',5'-cyclophosphate).
Identifier: GO:0006171
Synonyms: 3',5' cAMP biosynthesis; 3',5' cAMP biosynthetic process; 3',5'-cAMP biosynthesis; 3',5'-cAMP biosynthetic process; adenosine 3',5'-cyclophosphate biosynthesis; adenosine 3',5'-cyclophosphate biosynthetic process
Parent terms: is a purine ribonucleotide biosynthetic process; is a cyclic nucleotide biosynthetic process; is a cAMP metabolic process
